microRNA set: MTND1P22
Species: Homo sapiens
Database: miEAA, NPInter mature

microRNAs (14):
- hsa-miR-130a-3p
- hsa-miR-130b-3p
- hsa-miR-138-2-3p
- hsa-miR-152-3p
- hsa-miR-155-3p
- hsa-miR-301a-3p
- hsa-miR-301b-3p
- hsa-miR-33a-3p
- hsa-miR-33b-3p
- hsa-miR-3666
- hsa-miR-4295
- hsa-miR-454-3p
- hsa-miR-501-3p
- hsa-miR-502-5p
